# CYP1A1

Organism: Homo sapiens
Source: Harmonizome dataset Pathway Commons Protein-Protein Interactions
Set type: interacting protein
Association: protein-protein associations from low-throughput or high-throughput protein-protein interaction data
Measurement: association by data aggregation

cytochrome P450, family 1, subfamily A, polypeptide 1. This gene, CYP1A1, encodes a member of the cytochrome P450 superfamily of enzymes. The cytochrome P450 proteins are monooxygenases which catalyze many reactions involved in drug metabolism and synthesis of cholesterol, steroids and other lipids. This protein localizes to the endoplasmic reticulum and its expression is induced by some polycyclic aromatic hydrocarbons (PAHs), some of which are found in cigarette smoke. The enzyme's endogenous substrate is unknown; however, it is able to metabolize some PAHs to carcinogenic intermediates. The gene has been associated with lung cancer risk. A related family member, CYP1A2, is located approximately 25 kb away from CYP1A1 on chromosome 15. [provided by RefSeq, Jul 2008] (NCBI Entrez Gene Database, 1543)

Genes (1):
CYB5A

Link: http://www.ncbi.nlm.nih.gov/gene/1543
